Curated Gene Ontology annotations of one organism
Evidence codes: ISS sequence or structural similarity

mitochondrial inner membrane (cellular component, GO:0005743)
- MT-CYB (Cytochrome b): located in, ISS

Organism: Chilabothrus strigilatus strigilatus
